Organism: Homo sapiens
Source: Harmonizome dataset GeneRIF Biological Term Annotations
Set type: biological term
Association: gene-biological term associations from literature-supported statements describing functions of genes
Measurement: association by literature curation

Genes (132):
- ERCC3 (ERCC excision repair 3, TFIIH core complex helicase subunit)
- RHD (Rh blood group D antigen)
- PLAC4 (placenta associated 4)
- MBD1 (methyl-CpG binding domain protein 1)
- ABCA4 (ATP binding cassette subfamily A member 4)
- DHCR7 (7-dehydrocholesterol reductase)
- MECP2 (methyl-CpG binding protein 2)
- ADAM12 (ADAM metallopeptidase domain 12)
- GLA (galactosidase alpha)
- F3 (coagulation factor III, tissue factor)
- ADIPOQ (adiponectin, C1Q and collagen domain containing)
- AKAP5 (A-kinase anchoring protein 5)
- NANOS2 (nanos C2HC-type zinc finger 2)
- GSTA4 (glutathione S-transferase alpha 4)
- IL2RA (interleukin 2 receptor subunit alpha)
- TPM2 (tropomyosin 2)
- GSTM1 (glutathione S-transferase mu 1)
- GSTA2 (glutathione S-transferase alpha 2)
- SOD2 (superoxide dismutase 2)
- VASP (vasodilator stimulated phosphoprotein)
- EVC2 (EvC ciliary complex subunit 2)
- CCL27 (C-C motif chemokine ligand 27)
- TRAPPC2 (trafficking protein particle complex subunit 2)
- TUBB3 (tubulin beta 3 class III)
- IGF1 (insulin like growth factor 1)
- MLC1 (modulator of VRAC current 1)
- SMN2 (survival of motor neuron 2, centromeric)
- SMN1 (survival of motor neuron 1, telomeric)
- HBB (hemoglobin subunit beta)
- FLT1 (fms related receptor tyrosine kinase 1)
- NCAM1 (neural cell adhesion molecule 1)
- FOXP3 (forkhead box P3)
- SLC6A3 (solute carrier family 6 member 3)
- MPZ (myelin protein zero)
- IGF1R (insulin like growth factor 1 receptor)
- SCNN1A (sodium channel epithelial 1 subunit alpha)
- HSF1 (heat shock transcription factor 1)
- SKP1 (S-phase kinase associated protein 1)
- GSTA1 (glutathione S-transferase alpha 1)
- HOXD13 (homeobox D13)
- ERCC2 (ERCC excision repair 2, TFIIH core complex helicase subunit)
- KRAS (KRas proto-oncogene, GTPase)
- APP (amyloid beta precursor protein)
- SLC2A1 (solute carrier family 2 member 1)
- PTPN11 (protein tyrosine phosphatase non-receptor type 11)
- PON1 (paraoxonase 1)
- KRT9 (keratin 9)
- SMOC1 (SPARC related modular calcium binding 1)
- RPGR (retinitis pigmentosa GTPase regulator)
- OLR1 (oxidized low density lipoprotein receptor 1)
- ITGB4 (integrin subunit beta 4)
- MTHFR (methylenetetrahydrofolate reductase)
- IL18 (interleukin 18)
- TNF (tumor necrosis factor)
- TSC2 (TSC complex subunit 2)
- KLRK1 (killer cell lectin like receptor K1)
- HMGA2 (high mobility group AT-hook 2)
- BCKDHA (branched chain keto acid dehydrogenase E1 subunit alpha)
- CTNS (cystinosin, lysosomal cystine transporter)
- CAT (catalase)
- CXCL8 (C-X-C motif chemokine ligand 8)
- MYO5B (myosin VB)
- CFTR (CF transmembrane conductance regulator)
- CYP17A1 (cytochrome P450 family 17 subfamily A member 1)
- F9 (coagulation factor IX)
- CYP21A2 (cytochrome P450 family 21 subfamily A member 2)
- SERPINB5 (serpin family B member 5)
- HMGCL (3-hydroxy-3-methylglutaryl-CoA lyase)
- ADH1B (alcohol dehydrogenase 1B (class I), beta polypeptide)
- OXTR (oxytocin receptor)
- LAMA2 (laminin subunit alpha 2)
- MAOA (monoamine oxidase A)
- KCNH2 (potassium voltage-gated channel subfamily H member 2)
- HSPG2 (heparan sulfate proteoglycan 2)
- DNMT3A (DNA methyltransferase 3 alpha)
- FGB (fibrinogen beta chain)
- DNMT1 (DNA methyltransferase 1)
- NF1 (neurofibromin 1)
- HSD11B2 (hydroxysteroid 11-beta dehydrogenase 2)
- ABAT (4-aminobutyrate aminotransferase)
- IFNG (interferon gamma)
- CGB3 (chorionic gonadotropin subunit beta 3)
- F5 (coagulation factor V)
- ETV6 (ETS variant transcription factor 6)
- PPARG (peroxisome proliferator activated receptor gamma)
- HNF1B (HNF1 homeobox B)
- ASCL1 (achaete-scute family bHLH transcription factor 1)
- IGF2 (insulin like growth factor 2)
- P2RX3 (purinergic receptor P2X 3)
- CHRNA6 (cholinergic receptor nicotinic alpha 6 subunit)
- HEXA (hexosaminidase subunit alpha)
- DMPK (DM1 protein kinase)
- PITX2 (paired like homeodomain 2)
- MIR196B (microRNA 196b)
- PIGF (phosphatidylinositol glycan anchor biosynthesis class F)
- SYP (synaptophysin)
- KCNQ1 (potassium voltage-gated channel subfamily Q member 1)
- SLC6A4 (solute carrier family 6 member 4)
- TCIRG1 (T cell immune regulator 1, ATPase H+ transporting V0 subunit a3)
- CYP1A1 (cytochrome P450 family 1 subfamily A member 1)
- DMD (dystrophin)
- FOXM1 (forkhead box M1)
- DNMT3B (DNA methyltransferase 3 beta)
- LIG4 (DNA ligase 4)
- IL13 (interleukin 13)
- INS (insulin)
- MBD2 (methyl-CpG binding domain protein 2)
- STAR (steroidogenic acute regulatory protein)
- DRD4 (dopamine receptor D4)
- ZAP70 (zeta chain of T cell receptor associated protein kinase 70)
- KITLG (KIT ligand)
- BDNF (brain derived neurotrophic factor)
- ATP7A (ATPase copper transporting alpha)
- G6PC1 (glucose-6-phosphatase catalytic subunit 1)
- CYP11B1 (cytochrome P450 family 11 subfamily B member 1)
- ABL1 (ABL proto-oncogene 1, non-receptor tyrosine kinase)
- SCN5A (sodium voltage-gated channel alpha subunit 5)
- AIFM1 (apoptosis inducing factor mitochondria associated 1)
- NR3C1 (nuclear receptor subfamily 3 group C member 1)
- IDUA (alpha-L-iduronidase)
- HTR1A (5-hydroxytryptamine receptor 1A)
- BCR (BCR activator of RhoGEF and GTPase)
- LIN28B (lin-28 RNA binding posttranscriptional regulator B)
- CADM1 (cell adhesion molecule 1)
- ADSL (adenylosuccinate lyase)
- KIT (KIT proto-oncogene, receptor tyrosine kinase)
- GHR (growth hormone receptor)
- MBL2 (mannose binding lectin 2)
- LHCGR (luteinizing hormone/choriogonadotropin receptor)
- KRT1 (keratin 1)
- EPO (erythropoietin)
- HTT (huntingtin)

Set: prenatal
